Ankyloblepharon
Homo sapiens, Human Phenotype Ontology gene annotations

Partial fusion of the upper and lower eyelid margins by single or multiple bands of tissue.

Identifier: HP:0009755
Synonyms: Adhesion of eyelids; Ankyloblepharon filiforme adnatum; Eyelid synechiae; Eyelids stuck together; Fused eyelid
Parent terms: is a Abnormal eyelid morphology

Genes with this phenotype in their diseases (16):
- FREM2 (FRAS1 related extracellular matrix 2): isolated cryptophthalmia (OMIM:123570)
- DDB2 (damage specific DNA binding protein 2): Xeroderma pigmentosum (ORPHA:910, occasional)
- NAA10 (N-alpha-acetyltransferase 10, NatA catalytic subunit): Microphthalmia, Lenz type (ORPHA:568, occasional)
- ERCC2 (ERCC excision repair 2, TFIIH core complex helicase subunit): Xeroderma pigmentosum (ORPHA:910, occasional)
- XPA (XPA, DNA damage recognition and repair factor): Xeroderma pigmentosum (ORPHA:910, occasional)
- ERCC3 (ERCC excision repair 3, TFIIH core complex helicase subunit): Xeroderma pigmentosum (ORPHA:910, occasional)
- RIPK4 (receptor interacting serine/threonine kinase 4): Bartsocas-Papas syndrome 1 (OMIM:263650, 4/5); CHAND syndrome (ORPHA:1401, very frequent); Bartsocas-Papas syndrome (ORPHA:1234, very frequent); 1 more
- CHUK (component of inhibitor of nuclear factor kappa B kinase complex): Bartsocas-Papas syndrome 2 (OMIM:619339, 1/1)
- ERCC5 (ERCC excision repair 5, endonuclease): Xeroderma pigmentosum (ORPHA:910, occasional)
- BCOR (BCL6 corepressor): Microphthalmia, Lenz type (ORPHA:568, occasional)
- RAX (retina and anterior neural fold homeobox): isolated microphthalmia 3 (OMIM:611038)
- CILK1 (ciliogenesis associated kinase 1): endocrine-cerebro-osteodysplasia syndrome (OMIM:612651, 4/4)
- TP63 (tumor protein p63): ankyloblepharon-ectodermal defects-cleft lip/palate syndrome (OMIM:106260, 14/16); Ankyloblepharon filiforme adnatum-cleft palate syndrome (ORPHA:1072, very frequent)
- XPC (XPC complex subunit, DNA damage recognition and repair factor): Xeroderma pigmentosum (ORPHA:910, occasional)
- IRF6 (interferon regulatory factor 6): autosomal dominant popliteal pterygium syndrome (OMIM:119500); Autosomal dominant popliteal pterygium syndrome (ORPHA:1300, frequent)
- ERCC4 (ERCC excision repair 4, endonuclease catalytic subunit): Xeroderma pigmentosum (ORPHA:910, occasional)
